Organism: Homo sapiens
Source: Harmonizome dataset DisGeNET Gene-Phenotype Associations
Set type: phenotype
Association: gene-phenotype associations curated from genetic association studies
Measurement: genetic association by data aggregation from genome-wide association and other genetic association studies

Genes (17):
- PEX11B (peroxisomal biogenesis factor 11 beta)
- GTF2H5 (general transcription factor IIH subunit 5)
- HSD17B4 (hydroxysteroid 17-beta dehydrogenase 4)
- PLP1 (proteolipid protein 1)
- ERCC3 (ERCC excision repair 3, TFIIH core complex helicase subunit)
- ADGRG1 (adhesion G protein-coupled receptor G1)
- MCOLN1 (mucolipin TRP cation channel 1)
- MPLKIP (M-phase specific PLK1 interacting protein)
- GTF2E2 (general transcription factor IIE subunit 2)
- RNF113A (ring finger protein 113A)
- SOX10 (SRY-box transcription factor 10)
- STAG2 (STAG2 cohesin complex component)
- ERCC2 (ERCC excision repair 2, TFIIH core complex helicase subunit)
- SH2D1A (SH2 domain containing 1A)
- PSAP (prosaposin)
- PHGDH (phosphoglycerate dehydrogenase)
- PEX6 (peroxisomal biogenesis factor 6)

Set: Cerebral Dysmyelination
Defective structure and function of myelin sheaths of the white matter of the brain. (Human Phenotype Ontology, HP_0007266)
Link: https://www.disgenet.org/browser/0/1/0/C1854885
